Organism: Homo sapiens
Source: Rat Genome Database disease ontology annotations
Evidence codes: IAGP association of genotype and phenotype; ISO sequence orthology

Genes annotated directly (28):
- CNR1 (cannabinoid receptor 1): sexual dimorphism, ISO PMID:27894930
- CRHR1 (corticotropin releasing hormone receptor 1): sexual dimorphism, ISO PMID:29251811; ISO PMID:29990678
- DLG4 (discs large MAGUK scaffold protein 4): sexual dimorphism, ISO PMID:27894930
- DRD1 (dopamine receptor D1): sexual dimorphism, ISO PMID:23579081
- DRD2 (dopamine receptor D2): sexual dimorphism, ISO PMID:23579081
- ERBB2 (erb-b2 receptor tyrosine kinase 2): ISO PMID:27133902
- ERBB4 (erb-b2 receptor tyrosine kinase 4): ISO PMID:27133902
- FAAH (fatty acid amide hydrolase): treatment, ISO PMID:29071769
- GFAP (glial fibrillary acidic protein): sexual dimorphism, ISO PMID:27894930
- GRIA2 (glutamate ionotropic receptor AMPA type subunit 2): sexual dimorphism, ISO PMID:30654007
- HTR2A (5-hydroxytryptamine receptor 2A): ISO PMID:37794307
- IL6 (interleukin 6): ISO PMID:29458194
- NCAM1 (neural cell adhesion molecule 1): sexual dimorphism, ISO PMID:27894930
- NFKBIA (NFKB inhibitor alpha): ISO PMID:29458194
- NGF (nerve growth factor): ISO PMID:26771945
- NR3C1 (nuclear receptor subfamily 3 group C member 1): ISO PMID:25988842; ISO PMID:35661969; ISO PMID:37437420 | sexual dimorphism, ISO PMID:10399770; ISO PMID:29990678; ISO PMID:31102593
- NR3C2 (nuclear receptor subfamily 3 group C member 2): ISO PMID:23579081 | sexual dimorphism, ISO PMID:10399770; ISO PMID:23579081; ISO PMID:29251811; 1 more
- NRG1 (neuregulin 1): ISO PMID:23022220; ISO PMID:27133902
- OPRD1 (opioid receptor delta 1): IAGP PMID:30171993; ISO PMID:28511993
- OPRK1 (opioid receptor kappa 1): ISO PMID:28511993
- OPRL1 (opioid related nociceptin receptor 1): ameliorates, ISO PMID:11981590
- OPRM1 (opioid receptor mu 1): ISO PMID:28511993
- PNOC (prepronociceptin): ISO PMID:12093594
- POMC (proopiomelanocortin): IAGP PMID:35592377; ISO PMID:28511993
- SYP (synaptophysin): sexual dimorphism, ISO PMID:27894930
- TNF (tumor necrosis factor): sexual dimorphism, ISO PMID:30654007
- TPH1 (tryptophan hydroxylase 1): ISO PMID:12153488
- TPH2 (tryptophan hydroxylase 2): ISO PMID:12153488; ISO PMID:30654121; ISO PMID:36495386 | treatment, ISO PMID:31792153

Disease: stress-related disorder
This is a mental health disorder that is the result of an atypical response to both short and long-term anxiety due to physical, mental, or emotional stress.
Identifier: DOID:9001131
Synonyms: stress-related disorders
Parent terms: is a Trauma and Stressor Related Disorders
